# latex allergy

Organism: Mus musculus
Source: Alliance of Genome Resources disease annotations
Evidence codes: IEA electronic annotation

An allergic disease that is triggered by latex.

Associated genes (3):
- H2-Ab1 (histocompatibility 2, class II antigen A, beta 1): implicated via orthology, IEA based on HLA-DQB1 (Hsa)
- H2-Eb1 (histocompatibility 2, class II antigen E beta): implicated via orthology, IEA based on HLA-DRB1 (Hsa)
- H2-Eb2 (histocompatibility 2, class II antigen E beta2): implicated via orthology, IEA based on HLA-DRB1 (Hsa)

Identifier: DOID:0060532
Synonyms: latex allergies; Latex Hypersensitivities; Latex Hypersensitivity; Natural Rubber Latex Allergy; Rubber Allergies; Rubber Allergy
Parent terms: is a allergic disease
